MOS (MOS proto-oncogene, serine/threonine kinase)
Homo sapiens, KEA3, BioGRID 2021 library

Content: binding partners from BioGRID

Interacting proteins (66):
ACTN2, ASB6, ATRIP, BICD2, BIRC6, BORCS6, CALCOCO2, CBY2, CCDC102B, CCDC136, CCDC33, CCNDBP1, CIT, CLUH, DYDC1, DZIP1, FKBP5, GFAP, GOLGA2, GOLGA6A, GOLGA6L9, GRAP2, HECW2, HOMER3, HOMEZ,
HSP90AA1, IKZF1, KCTD6, KIFAP3, KIFC3, KRT13, KRT15, KRT27, KRT31, KRT33B, KRT34, KRT40, KRTAP1-3, LZTS2, MAP2K2, MEOX2, MID2, MINDY3, MIPOL1, MTMR9, MTUS2, MYC, MYOD1, NBPF19, NOTCH2NLA,
PICK1, PPP2R5A, PPP2R5E, PSTPIP1, RHOU, SEC24C, SSX2IP, STK25, STK26, TP53BP2, TRAF1, TRAF2, TRIM27, USHBP1, USP15, ZBTB2
